histone H3 methyltransferase activity
Xenopus tropicalis, Gene Ontology annotations

Catalysis of the reaction: S-adenosyl-L-methionine + a histone H3 = S-adenosyl-L-homocysteine + a methylated histone H3. Histone methylation generally occurs on either an arginine or a lysine residue.

Identifier: GO:0140938
Synonyms: histone H3 methylase activity
Parent terms: is a histone methyltransferase activity
Child terms with annotated genes: histone H3K79 methyltransferase activity (1); histone H3R17 methyltransferase activity (1); histone H3K4 methyltransferase activity (14); histone H3K9 methyltransferase activity (6); histone H3K36 methyltransferase activity (10); histone H3K27 methyltransferase activity (3); histone H3R2 methyltransferase activity (3)
Aspect: molecular function
Evidence codes: IEA electronic annotation

Genes annotated directly (2):
- ash1l (ash1 (absent, small, or homeotic)-like): enables, IEA
- dot1l (DOT1-like histone H3K79 methyltransferase): enables, IEA

Further genes annotated to more specific terms (30):
carm1, carm1l, ehmt1, ehmt2, ezh1, ezh2, kmt2a, kmt2b, kmt2c, kmt2d, LOC116406437, mettl23, nsd1, nsd2, nsd3, prmt6, setd1a, setd1b, setd2, setd3, setd4, setd7, setdb1, setdb2, smyd1,
smyd2, smyd3, smyd5, suv39h1, suv39h2
